ZNF480 (zinc finger protein 480)
Homo sapiens, DoRothEA, low-confidence levels D and E

Confidence scale: A (highest, curated) to E (lowest, predicted from motifs or co-expression)

Confidence E, positive mode of regulation (221):
ABITRAM, ACTL6A, ADNP, ADSL, AGGF1, AIMP1, ALKBH8, ANKRD17, ANKRD49, AP5M1, APTX, ARMC1, ARV1, ASF1A, ATG5, ATR, BCAP29, BRAP, BRCC3, C3orf38, C5orf22, CCDC43, CEP70, CHAC2, CHCHD4,
CIAO1, CISD1, CNOT11, COA7, COIL, CSNK1G1, CUL5, CWC15, CWC27, CYP20A1, DBR1, DDX50, DDX52, DFFA, DLAT, DNAJC16, DPH5, DRG1, EBAG9, ECHDC1, EIF4E2, ERGIC2, ESF1, FAM120A, FANCF,
FASTKD3, FBXO22, FBXO45, FCF1, FERRY3, FKBP3, FPGT, GATC, GON7, GPATCH4, GTPBP10, GTPBP8, GUF1, HAUS6, HDAC8, HDDC2, HELQ, IFT25, INTS12, INTS13, INTS14, IPO11, IPO7, IWS1, KLHL12,
LARP7, LCMT2, LLPH, LRIF1, LRR1, LYRM2, MAK16, MED20, MED31, MED7, METTL2A, MKKS, MLX, MMAA, MPHOSPH10, MRFAP1L1, MRPL1, MRPL13, MRPL3, MRPL35, MRPL42, MRPL50, MRPS14, MRPS22, MRPS30,
MRPS5, MTERF1, MTERF3, MTIF2, MTMR9, MTRES1, NARS1, NCBP1, NCBP2, NKAPD1, NOL11, NOL8, NR2C2AP, OBI1, OLA1, PALB2, PDCD2, PGBD4, PHAX, PHF14, PIGM, PLRG1, PNPT1, POLR1B, POLR2D,
POP4, PPIL1, PPP1R11, PPP2R3C, PRDM4, PRPF38A, PYROXD1, QRSL1, RBBP5, RESF1, RIOK2, RNF14, RPF1, RPF2, RPL7L1, RWDD1, RXYLT1, SCO1, SENP1, SFR1, SHQ1, SIKE1, SNAPC5, SSB, STYX,
SUGT1, TADA2A, TEFM, TFAM, TFB2M, THAP1, THUMPD3, TIMM21, TIPRL, TIRAP, TMA16, TMEM126B, TMEM184C, TMEM209, TOMM22, TPRKB, TRAPPC13, TRMT10C, TRMT5, TRMT61B, TRNT1, TRUB2, TSN, TTC27, TTF1,
TYW3, UBA3, UEVLD, UPF2, VCPIP1, VMA21, VPS26C, VPS50, WDR12, WDR89, YAE1, ZBTB24, ZFP3, ZKSCAN5, ZNF146, ZNF180, ZNF181, ZNF195, ZNF197, ZNF202, ZNF22, ZNF234, ZNF28, ZNF317, ZNF320,
ZNF350, ZNF354A, ZNF37A, ZNF41, ZNF468, ZNF485, ZNF502, ZNF525, ZNF557, ZNF576, ZNF613, ZNF619, ZNF75A, ZNF761, ZNF765, ZNF766, ZNF813, ZNF845, ZNF879, ZNF92, ZSCAN29
